Disease: Reye syndrome
Species: Drosophila melanogaster
Database: Alliance of Genome Resources disease annotations
Description: A syndrome characterized by acute brain damage and liver function problems. It has been associated with aspirin consumption by children with viral illness, although it also occurs in the absence of aspirin use.
Identifier: DOID:14525
Synonyms: adult Reye's syndrome; Adult Reye Syndrome; Fatty Liver with Encephalopathy; Reye's Like Syndrome; Reye's syndrome; Reye Johnson Syndrome
Parent terms: is a syndrome; is a Metabolic Brain Diseases; is a steatotic liver disease
Evidence codes: IEA electronic annotation

Associated genes (8):
- CG1105 (uncharacterized protein): implicated via orthology, IEA based on Txnip (Mmu)
- CG18746 (uncharacterized protein): implicated via orthology, IEA based on Txnip (Mmu)
- CG2993 (uncharacterized protein): implicated via orthology, IEA based on Txnip (Mmu)
- CG18748 (uncharacterized protein): implicated via orthology, IEA based on Txnip (Mmu)
- CG18745 (uncharacterized protein): implicated via orthology, IEA based on Txnip (Mmu)
- CG2641 (uncharacterized protein): implicated via orthology, IEA based on Txnip (Mmu)
- CG18747 (uncharacterized protein): implicated via orthology, IEA based on Txnip (Mmu)
- CG10086 (uncharacterized protein): implicated via orthology, IEA based on Txnip (Mmu)
